Organism: Homo sapiens
Source: Rat Genome Database Pathway Ontology annotations
Evidence codes: IMP mutant phenotype; ISO sequence orthology; TAS traceable author statement

Genes annotated directly (90):
- ATP2A1 (ATPase sarcoplasmic/endoplasmic reticulum Ca2+ transporting 1): TAS PMID:19789383
- ATP2A2 (ATPase sarcoplasmic/endoplasmic reticulum Ca2+ transporting 2): TAS PMID:19789383
- ATP2A3 (ATPase sarcoplasmic/endoplasmic reticulum Ca2+ transporting 3): TAS PMID:19789383
- ATP2B1 (ATPase plasma membrane Ca2+ transporting 1): TAS PMID:19789383
- ATP2B2 (ATPase plasma membrane Ca2+ transporting 2): TAS PMID:19789383
- ATP2B3 (ATPase plasma membrane Ca2+ transporting 3): TAS PMID:19789383
- ATP2B4 (ATPase plasma membrane Ca2+ transporting 4): TAS PMID:19789383
- ATP2C1 (ATPase secretory pathway Ca2+ transporting 1): TAS PMID:19789383
- ATP2C2 (ATPase secretory pathway Ca2+ transporting 2): TAS PMID:19789383
- CABP1 (calcium binding protein 1): TAS PMID:20668007
- CABP2 (calcium binding protein 2): TAS PMID:20668007
- CABP4 (calcium binding protein 4): TAS PMID:20668007
- CACNA1A (calcium voltage-gated channel subunit alpha1 A): TAS PMID:21746798
- CACNA1B (calcium voltage-gated channel subunit alpha1 B): TAS PMID:21746798
- CACNA1C (calcium voltage-gated channel subunit alpha1 C): TAS PMID:21746798
- CACNA1D (calcium voltage-gated channel subunit alpha1 D): TAS PMID:21746798
- CACNA1E (calcium voltage-gated channel subunit alpha1 E): TAS PMID:21746798
- CACNA1F (calcium voltage-gated channel subunit alpha1 F): TAS PMID:21746798
- CACNA1G (calcium voltage-gated channel subunit alpha1 G): TAS PMID:21746798
- CACNA1H (calcium voltage-gated channel subunit alpha1 H): TAS PMID:21746798
- CACNA1I (calcium voltage-gated channel subunit alpha1 I): TAS PMID:21746798
- CACNA1S (calcium voltage-gated channel subunit alpha1 S): TAS PMID:21746798
- CACNB1 (calcium voltage-gated channel auxiliary subunit beta 1): TAS PMID:21746798
- CACNB2 (calcium voltage-gated channel auxiliary subunit beta 2): TAS PMID:21746798
- CACNB3 (calcium voltage-gated channel auxiliary subunit beta 3): TAS PMID:21746798
- CACNB4 (calcium voltage-gated channel auxiliary subunit beta 4): TAS PMID:21746798
- CALB1 (calbindin 1): TAS PMID:20943758
- CALB2 (calbindin 2): TAS PMID:20943758
- CALM1 (calmodulin 1): TAS PMID:10884684; TAS PMID:18083096
- CALM2 (calmodulin 2): TAS PMID:10884684; TAS PMID:18083096
- CALM3 (calmodulin 3): TAS PMID:10884684; TAS PMID:18083096
- CALR (calreticulin): TAS PMID:20356453
- CASQ1 (calsequestrin 1): TAS PMID:20356453
- CASQ2 (calsequestrin 2): TAS PMID:20356453
- CIMIP3 (ciliary microtubule inner protein 3): TAS PMID:20668007
- CNGA1 (cyclic nucleotide gated channel subunit alpha 1): TAS PMID:22435804
- CNGA2 (cyclic nucleotide gated channel subunit alpha 2): TAS PMID:22435804
- CNGA3 (cyclic nucleotide gated channel subunit alpha 3): TAS PMID:22435804
- CNGA4 (cyclic nucleotide gated channel subunit alpha 4): TAS PMID:22435804
- CNGB1 (cyclic nucleotide gated channel subunit beta 1): TAS PMID:22435804
- CNGB3 (cyclic nucleotide gated channel subunit beta 3): TAS PMID:22435804
- GUCA1B (guanylate cyclase activator 1B): TAS PMID:20668007
- GUCA2B (guanylate cyclase activator 2B): TAS PMID:20668007
- ITPR1 (inositol 1,4,5-trisphosphate receptor type 1): TAS PMID:19133301
- ITPR2 (inositol 1,4,5-trisphosphate receptor type 2): TAS PMID:19133301
- ITPR3 (inositol 1,4,5-trisphosphate receptor type 3): TAS PMID:19133301
- KCNIP1 (potassium voltage-gated channel interacting protein 1): TAS PMID:20668007
- KCNIP2 (potassium voltage-gated channel interacting protein 2): TAS PMID:20668007
- KCNIP3 (potassium voltage-gated channel interacting protein 3): TAS PMID:20668007
- KCNIP4 (potassium voltage-gated channel interacting protein 4): TAS PMID:20668007
- KCNN1 (potassium calcium-activated channel subfamily N member 1): TAS PMID:21942705
- KCNN2 (potassium calcium-activated channel subfamily N member 2): TAS PMID:21942705
- KCNN3 (potassium calcium-activated channel subfamily N member 3): TAS PMID:21942705
- KCNN4 (potassium calcium-activated channel subfamily N member 4): TAS PMID:21942705
- MCOLN1 (mucolipin TRP cation channel 1): TAS PMID:20716668
- MCU (mitochondrial calcium uniporter): TAS PMID:22850819
- NCS1 (neuronal calcium sensor 1): TAS PMID:20668007
- OCM (oncomodulin): TAS PMID:20943758
- ORAI1 (ORAI calcium release-activated calcium modulator 1): TAS PMID:22914293
- ORAI2 (ORAI calcium release-activated calcium modulator 2): TAS PMID:22914293
- ORAI3 (ORAI calcium release-activated calcium modulator 3): TAS PMID:22914293
- PVALB (parvalbumin): TAS PMID:20943758
- RCVRN (recoverin): TAS PMID:20668007
- RYR1 (ryanodine receptor 1): TAS PMID:20961976
- RYR2 (ryanodine receptor 2): TAS PMID:20961976
- RYR3 (ryanodine receptor 3): TAS PMID:20961976
- S100A1 (S100 calcium binding protein A1): IMP PMID:16129693; TAS PMID:17964289; ISO PMID:17964289
- S100A4 (S100 calcium binding protein A4): TAS PMID:17964289; ISO PMID:17964289
- S100B (S100 calcium binding protein B): TAS PMID:17964289; ISO PMID:17964289
- S100G (S100 calcium binding protein G): TAS PMID:20943758
- SLC24A1 (solute carrier family 24 member 1): TAS PMID:17716241
- SLC24A2 (solute carrier family 24 member 2): TAS PMID:17716241
- SLC24A3 (solute carrier family 24 member 3): TAS PMID:17716241
- SLC24A4 (solute carrier family 24 member 4): TAS PMID:17716241
- SLC24A5 (solute carrier family 24 member 5): TAS PMID:17716241
- SLC8A1 (solute carrier family 8 member A1): TAS PMID:17716241
- SLC8A2 (solute carrier family 8 member A2): TAS PMID:17716241
- SLC8A3 (solute carrier family 8 member A3): TAS PMID:17716241
- SLC8B1 (solute carrier family 8 member B1): TAS PMID:22850819
- STIM1 (stromal interaction molecule 1): TAS PMID:22914293
- STIM2 (stromal interaction molecule 2): TAS PMID:22914293
- SYT1 (synaptotagmin 1): TAS PMID:15534041; ISO PMID:11751925
- SYT7 (synaptotagmin 7): TAS PMID:15534041; TAS PMID:18713958
- SYT9 (synaptotagmin 9): TAS PMID:18713958; ISO PMID:11751925
- TNNC1 (troponin C1, slow skeletal and cardiac type): TAS PMID:17964289
- TNNC2 (troponin C2, fast skeletal type): TAS PMID:17964289; ISO PMID:17964289
- TPCN1 (two pore segment channel 1): TAS PMID:20018950
- TPCN2 (two pore segment channel 2): TAS PMID:20018950
- TRPV5 (transient receptor potential cation channel subfamily V member 5): TAS PMID:20716668
- TRPV6 (transient receptor potential cation channel subfamily V member 6): TAS PMID:20716668

Further genes annotated to more specific terms (44):
GRK2, RGS4, ARRB2, CASR, SYNGAP1, CAMK2G, CAMK2N1, PPM1E, GRIN1, PPP3R1, GRIA1, NFATC3, RGS5, PPP3CC, HDAC4, PPP3CB, GRK3, RCAN1, NFATC2, SCN5A, RGS12, FLNA, PPM1F, PPP1CC, CAMK2B,
RGS2, PPP3R2, PPP2CA, GRIN2A, PPP3CA, CAMK2D, GRIN2B, RHOA, PLN, DLG1, GRK4, LRRC7, EDNRB, NFATC4, ARRB1, CACNG2, HDAC5, CAMK2N2, CAMK2A

Pathway: calcium/calcium-mediated signaling pathway
Calcium signaling impacts on a large and diverse spectrum of cellular processes such as gene expression and cell death, proliferation, muscle contraction and energy metabolism, learning, memory and synaptic plasticity. Calcium acts in signal transduction as a first as well as a second messenger. Calcium transport, which controls and maintains the calcium gradient, and calcium signaling, which the gradient promotes, are inextricably connected in the fabric of calcium homeostasis.
Identifier: PW:0001140
Parent terms: is a signaling pathway; part of calcium homeostasis pathway
Child terms with annotated genes: calcium/calmodulin dependent signaling pathway (38); calcium signaling pathway via the calcium-sensing receptor (12)
